# Gnrh1 (gonadotropin releasing hormone 1)

Organism: Mus musculus
Source: TransmiR v3, literature

Activated microRNAs (2):
- mmu-mir-132: PMID 19356622
- mmu-mir-212: PMID 19356622
